Disease: Endocapillary hypercellularity
Species: Homo sapiens
Database: DisGeNET, all sources
UMLS: C4476732
Class: Anatomical Abnormality

Score below 0.1, mostly text-mined (6):
- MEST (mesoderm specific transcript)
- CD68 (CD68 molecule)
- REN (renin)
- RAPGEF5 (Rap guanine nucleotide exchange factor 5)
- ADAMTS13 (ADAM metallopeptidase with thrombospondin type 1 motif 13)
- IGAN1 (IgA nephropathy)
